Lung v1-L1-Vein
Homo sapiens, Enrichr library Azimuth 2023

Set type: marker genes of a cell type
Resource: https://azimuth.hubmapconsortium.org/

Genes (9):
- CPE (carboxypeptidase E)
- LIFR (LIF receptor subunit alpha)
- PLA1A (phospholipase A1 member A)
- PRSS23 (serine protease 23)
- PTPRB (protein tyrosine phosphatase receptor type B)
- SELP (selectin P)
- SLCO2A1 (solute carrier organic anion transporter family member 2A1)
- SRPX (sushi repeat containing protein X-linked)
- TGM2 (transglutaminase 2)
